Organism: Homo sapiens
Source: Rat Genome Database disease ontology annotations
Evidence codes: IAGP association of genotype and phenotype

Genes annotated directly (1):
- NEUROG1 (neurogenin 1): IAGP from ClinVar; IAGP from OMIM; IAGP from ClinVar PMID:25741868

Disease: CRANIAL DYSINNERVATION DISORDER, CONGENITAL, WITH ABSENT CORNEAL REFLEX AND DEVELOPMENTAL DELAY
This disease is an autosomal recessive disorder characterized by abnormal development of the proximal cranial sensory ganglia and nerves, mainly CN V (trigeminal nerve) and CN VIII (vestibulocochlear nerve). Affected individuals present at birth or in early infancy with corneal opacities due to absent blinking. Most patients also have sensorineural deafness associated with hypoplastic or malformed cochlea and hypoplasia or agenesis of CN VIII. Developmental delay with poor speech and autistic behavior are also present.
Identifier: DOID:9008019
Synonyms: CCDDRD
Parent terms: is a corneal disease; is a cranial nerve disease; is a Developmental Disabilities
